# MP:0008641 increased circulating interleukin-1 beta level

Organism: Mus musculus
Source: Enrichr library MGI Mammalian Phenotype 2017
Set type: genes associated with a phenotype

Genes (21):
Atg16l1, Brd2, Ctse, Il10, Il1r1, Il27ra, Ldlr, Lif, Mefv, Mep1a, Mir146, Ncoa3, Nfe2l2, Nlrp3, Ptpn6, Rab27a, Socs2, Stx11, Tbk1, Thbd, THUMPD3-AS1
